mastoiditis
Homo sapiens, Alliance of Genome Resources disease annotations

A middle ear disease characterized by an inflammation of the mucosal lining of the mastoid antrum and the mastoid air cell system inside the mastoid process.

Identifier: DOID:0060322
Synonyms: mastoiditides
Parent terms: is a osteomyelitis; is a otitis media
Evidence codes: IEP expression pattern

Associated genes (4):
- CRP (C-reactive protein): marker, IEP PMID:22578647
- RELA (RELA proto-oncogene, NF-kB subunit): marker, IEP PMID:24690988
- TLR2 (toll like receptor 2): marker, IEP PMID:24690988
- TLR4 (toll like receptor 4): marker, IEP PMID:24690988
